MYCN (MYCN proto-oncogene, bHLH transcription factor) (part 4 of 4)
Homo sapiens, TFLink, small- and large-scale evidence

Targets, continued:
SIRT3 SIRT4 SIRT5 SIRT6 SIRT7 SIVA1 SIX1 SIX2 SIX3 SIX4 SIX5 SKA1 SKA2 SKA3 SKAP1 SKAP2 SKI SKIC2 SKIC3 SKIC8 SKIDA1 SKIL SKOR1 SKP1 SKP2
SLA SLA2 SLAIN1 SLAIN2 SLAMF1 SLAMF7 SLAMF8 SLAMF9 SLBP SLC10A3 SLC10A4 SLC10A7 SLC11A2 SLC12A1 SLC12A2 SLC12A3 SLC12A4 SLC12A5 SLC12A6 SLC12A7 SLC12A8 SLC12A9 SLC13A2 SLC13A3 SLC13A4
SLC13A5 SLC14A1 SLC14A2 SLC15A3 SLC15A4 SLC16A1 SLC16A10 SLC16A11 SLC16A12 SLC16A13 SLC16A14 SLC16A2 SLC16A3 SLC16A5 SLC16A6 SLC16A7 SLC16A9 SLC17A2 SLC17A3 SLC17A5 SLC17A6 SLC17A7 SLC17A8 SLC17A9 SLC18A1
SLC18A2 SLC18A3 SLC18B1 SLC19A1 SLC19A2 SLC19A3 SLC19A4P SLC1A1 SLC1A2 SLC1A3 SLC1A4 SLC1A5 SLC1A6 SLC1A7 SLC20A1 SLC20A2 SLC22A1 SLC22A11 SLC22A14 SLC22A16 SLC22A17 SLC22A2 SLC22A23 SLC22A31 SLC22A4
SLC22A5 SLC22A6 SLC22A7 SLC22A8 SLC23A1 SLC23A2 SLC23A3 SLC24A1 SLC24A4 SLC24A5 SLC25A1 SLC25A10 SLC25A11 SLC25A12 SLC25A13 SLC25A14 SLC25A15 SLC25A16 SLC25A17 SLC25A18 SLC25A19 SLC25A20 SLC25A21 SLC25A22 SLC25A23
SLC25A24 SLC25A25 SLC25A26 SLC25A28 SLC25A29 SLC25A3 SLC25A30 SLC25A31 SLC25A32 SLC25A33 SLC25A35 SLC25A36 SLC25A37 SLC25A38 SLC25A39 SLC25A4 SLC25A40 SLC25A42 SLC25A43 SLC25A44 SLC25A45 SLC25A46 SLC25A47 SLC25A48 SLC25A5
SLC25A51 SLC25A53 SLC25A6 SLC26A11 SLC26A2 SLC26A3 SLC26A4 SLC26A5 SLC26A6 SLC26A7 SLC26A8 SLC26A9 SLC27A1 SLC27A2 SLC27A3 SLC27A4 SLC27A5 SLC27A6 SLC28A2 SLC29A1 SLC29A2 SLC29A3 SLC29A4 SLC2A1 SLC2A10
SLC2A11 SLC2A12 SLC2A13 SLC2A14 SLC2A2 SLC2A3 SLC2A4 SLC2A4RG SLC2A5 SLC2A6 SLC2A8 SLC2A9 SLC30A1 SLC30A10 SLC30A2 SLC30A3 SLC30A4 SLC30A5 SLC30A6 SLC30A7 SLC30A8 SLC30A9 SLC31A1 SLC31A2 SLC32A1
SLC33A1 SLC33A2 SLC34A1 SLC34A2 SLC35A1 SLC35A2 SLC35A3 SLC35A4 SLC35A5 SLC35B1 SLC35B2 SLC35B3 SLC35B4 SLC35C1 SLC35D1 SLC35D2 SLC35D3 SLC35D4 SLC35E1 SLC35E2A SLC35E2B SLC35E3 SLC35E4 SLC35F1 SLC35F2
SLC35F3 SLC35F4 SLC35F5 SLC35F6 SLC35G1 SLC35G2 SLC35G3 SLC35G5 SLC35G6 SLC35H1 SLC36A1 SLC36A2 SLC36A4 SLC37A1 SLC37A2 SLC37A3 SLC38A1 SLC38A10 SLC38A11 SLC38A12 SLC38A2 SLC38A3 SLC38A4 SLC38A5 SLC38A6
SLC38A7 SLC38A8 SLC38A9 SLC39A1 SLC39A10 SLC39A11 SLC39A13 SLC39A14 SLC39A3 SLC39A4 SLC39A5 SLC39A6 SLC39A7 SLC39A8 SLC39A9 SLC3A1 SLC3A2 SLC40A1 SLC41A1 SLC41A2 SLC41A3 SLC43A1 SLC43A2 SLC43A3 SLC44A1
SLC44A2 SLC44A3 SLC44A4 SLC45A1 SLC45A2 SLC45A3 SLC45A4 SLC46A1 SLC46A2 SLC46A3 SLC47A1 SLC47A2 SLC48A1 SLC49A3 SLC49A4 SLC4A1 SLC4A10 SLC4A11 SLC4A1AP SLC4A2 SLC4A3 SLC4A4 SLC4A5 SLC4A7 SLC4A8
SLC4A9 SLC50A1 SLC51A SLC51B SLC52A1 SLC52A2 SLC5A10 SLC5A11 SLC5A2 SLC5A3 SLC5A6 SLC5A7 SLC5A9 SLC60A1 SLC60A2 SLC61A1 SLC66A1 SLC66A1LP SLC66A2 SLC66A3 SLC67A1 SLC67A1-AS SLC67A2 SLC68A1 SLC6A1
SLC6A11 SLC6A12 SLC6A13 SLC6A15 SLC6A16 SLC6A17 SLC6A19 SLC6A2 SLC6A20 SLC6A3 SLC6A4 SLC6A5 SLC6A6 SLC6A7 SLC6A8 SLC6A9 SLC71A1 SLC71A2 SLC71A3P SLC75A1 SLC7A1 SLC7A11 SLC7A14 SLC7A2 SLC7A4
SLC7A5 SLC7A6 SLC7A6OS SLC7A7 SLC7A8 SLC7A9 SLC8A1 SLC8A2 SLC8A3 SLC8B1 SLC9A1 SLC9A2 SLC9A4 SLC9A5 SLC9A6 SLC9A7 SLC9A8 SLC9B1 SLC9B2 SLC9D1 SLCO1B3 SLCO2B1 SLCO3A1 SLCO4A1 SLCO5A1
SLCO6A1 SLF1 SLF2 SLFN12 SLFN12L SLFN13 SLFN5 SLFNL1 SLIRP SLIRP-OT1 SLIT1 SLIT2 SLIT3 SLITRK2 SLITRK3 SLITRK5 SLK SLMAP SLN SLPI SLTM SLU7 SLURP2 SLX4 SLX4IP
SLX9 SMAD1 SMAD2 SMAD3 SMAD4 SMAD5 SMAD6 SMAD7 SMAD9 SMAGP SMAP1 SMAP2 SMARCA1 SMARCA2 SMARCA4 SMARCA5 SMARCAD1 SMARCAL1 SMARCB1 SMARCC1 SMARCC2 SMARCD1 SMARCD2 SMARCD3 SMARCE1
SMC1A SMC1B SMC2 SMC3 SMC4 SMC5 SMC6 SMCHD1 SMCO2 SMCO4 SMCR8 SMDT1 SMG1 SMG5 SMG6 SMG7 SMG8 SMG9 SMIM1 SMIM10 SMIM10L1 SMIM10L2A SMIM10L2B SMIM12 SMIM13
SMIM14 SMIM15 SMIM18 SMIM19 SMIM2 SMIM20 SMIM23 SMIM26 SMIM29 SMIM30 SMIM32 SMIM36 SMIM39 SMIM5 SMIM7 SMIM8 SMKR1 SMNDC1 SMO SMOC1 SMOX SMPD1 SMPD2 SMPD3 SMPD4
SMPDL3A SMPDL3B SMS SMTN SMTNL2 SMU1 SMUG1 SMURF1 SMURF2 SMYD1 SMYD2 SMYD3 SMYD4 SMYD5 SNAI1 SNAI2 SNAI3 SNAP23 SNAP25 SNAP29 SNAP47 SNAP91 SNAPC1 SNAPC2 SNAPC3
SNAPC4 SNAPC5 SNAPIN SNCA SNCB SNCG SND1 SNED1 SNF8 SNIP1 SNN SNORC SNPH SNRK SNRNP200 SNRNP25 SNRNP27 SNRNP35 SNRNP40 SNRNP48 SNRNP70 SNRPA SNRPA1 SNRPB SNRPB2
SNRPC SNRPD1 SNRPD2 SNRPD3 SNRPE SNRPF SNRPG SNRPN SNTA1 SNTB1 SNTB2 SNTG1 SNTG2 SNU13 SNUPN SNURF SNW1 SNX1 SNX10 SNX11 SNX12 SNX13 SNX14 SNX15 SNX16
SNX17 SNX18 SNX19 SNX2 SNX20 SNX21 SNX22 SNX24 SNX25 SNX27 SNX29 SNX3 SNX30 SNX31 SNX32 SNX33 SNX4 SNX5 SNX6 SNX7 SNX8 SNX9 SOAT1 SOBP SOCS1
SOCS2 SOCS3 SOCS4 SOCS5 SOCS6 SOCS7 SOD1 SOD2 SOHLH1 SOHLH2 SON SORBS1 SORBS2 SORBS3 SORCS1 SORCS2 SORCS3 SORD SORL1 SORT1 SOS1 SOS2 SOWAHA SOWAHB SOWAHC
SOWAHD SOX11 SOX12 SOX13 SOX14 SOX15 SOX18 SOX2 SOX21 SOX30 SOX5 SOX6 SOX7 SOX8 SOX9 SP1 SP100 SP110 SP140 SP140L SP2 SP3 SP4 SP5 SP6
SP7 SP8 SP9 SPA17 SPAAR SPACA1 SPACA5 SPACA6 SPACA7 SPACA9 SPACDR SPAG1 SPAG16 SPAG17 SPAG4 SPAG5 SPAG6 SPAG7 SPAG8 SPAG9 SPARC SPARCL1 SPART SPAST SPATA1
SPATA12 SPATA13 SPATA16 SPATA17 SPATA18 SPATA2 SPATA20 SPATA21 SPATA22 SPATA24 SPATA2L SPATA3 SPATA31E1 SPATA31G1 SPATA31J1 SPATA32 SPATA33 SPATA4 SPATA6 SPATA6L SPATA7 SPATC1L SPATS1 SPATS2 SPATS2L
SPC24 SPC25 SPCS1 SPCS2 SPCS3 SPDL1 SPDYA SPDYE1 SPDYE4 SPECC1 SPECC1L SPEF1 SPEF2 SPEG SPEN SPESP1 SPG11 SPG21 SPG7 SPHK1 SPHK2 SPI1 SPIB SPICE1 SPIDR
SPIN1 SPIN2B SPIN3 SPIN4 SPINDOC SPINK2 SPINK4 SPINK9 SPINT1 SPINT2 SPIRE1 SPIRE2 SPMAP2 SPMAP2L SPMIP11 SPMIP3 SPMIP4 SPMIP6 SPMIP8 SPN SPNS1 SPNS2 SPNS3 SPO11 SPOCD1
SPOCK1 SPOCK2 SPOCK3 SPON2 SPOP SPOPL SPOUT1 SPP1 SPP2 SPPL2A SPPL2B SPPL3 SPR SPRED1 SPRED2 SPRED3 SPRING SPRR4 SPRTN SPRY1 SPRY2 SPRY4 SPRYD3 SPRYD4 SPRYD7
SPSB1 SPSB2 SPSB3 SPSB4 SPTAN1 SPTB SPTBN1 SPTBN2 SPTBN4 SPTBN5 SPTLC1 SPTLC2 SPTSSA SPTSSB SPTY2D1 SPX SQLE SQOR SQSTM1 SRA1 SRBD1 SRC SRCAP SRCIN1 SRD5A1
SRD5A3 SREBF1 SREBF2 SREK1 SREK1IP1 SRF SRFBP1 SRGAP1 SRGAP2 SRGAP2B SRGAP2C SRGAP3 SRGN SRI SRL SRM SRP14 SRP19 SRP54 SRP68 SRP72 SRP9 SRPK1 SRPK2 SRPRA
SRPRB SRPX SRPX2 SRR SRRD SRRM1 SRRM2 SRRM3 SRRM4 SRRM5 SRRT SRSF1 SRSF10 SRSF11 SRSF12 SRSF2 SRSF3 SRSF4 SRSF5 SRSF6 SRSF7 SRSF8 SRSF9 SRXN1 SS18
SS18L1 SS18L2 SSB SSBP1 SSBP2 SSBP3 SSBP4 SSC4D SSC5D SSH1 SSH2 SSH3 SSNA1 SSPN SSPOP SSR1 SSR2 SSR3 SSR4 SSRP1 SSTR2 SSTR3 SSTR5 SSU72 SSUH2
SSX2IP SSX7 ST13 ST14 ST18 ST20 ST3GAL1 ST3GAL2 ST3GAL3 ST3GAL4 ST3GAL5 ST3GAL6 ST6GAL1 ST6GAL2 ST6GALNAC2 ST6GALNAC3 ST6GALNAC4 ST6GALNAC5 ST6GALNAC6 ST7 ST7L ST8SIA1 ST8SIA2 ST8SIA4 ST8SIA5
ST8SIA6 STAB1 STAB2 STAC STAC2 STAC3 STAG1 STAG2 STAG3 STAM STAM2 STAMBP STAMBPL1 STAP2 STAR STARD10 STARD13 STARD3 STARD3NL STARD4 STARD5 STARD6 STARD7 STARD8 STARD9
STAT1 STAT2 STAT3 STAT4 STAT5A STAT5B STAT6 STAU1 STAU2 STC1 STC2 STEAP1 STEAP1B STEAP2 STEAP3 STEAP4 STEEP1 STH STIL STIM1 STIM2 STIMATE STIMATE-MUSTN1 STING1 STIP1
STK10 STK11 STK11IP STK16 STK17A STK17B STK24 STK25 STK26 STK3 STK31 STK32A STK32B STK32C STK33 STK35 STK36 STK38 STK38L STK39 STK4 STK40 STKLD1 STMN1 STMN2
STMN3 STMN4 STMND1 STMP1 STN1 STOM STOML1 STOML2 STON1 STON2 STOX1 STOX2 STPG1 STPG2 STPG4 STRA6 STRADA STRADB STRAP STRBP STRC STRIP1 STRIP2 STRN STRN3
STRN4 STT3A STT3B STUB1 STUM STX10 STX11 STX12 STX16 STX16-NPEPL1 STX17 STX18 STX19 STX1A STX1B STX2 STX3 STX4 STX5 STX6 STX7 STX8 STXBP1 STXBP2 STXBP3
STXBP4 STXBP5 STXBP5L STXBP6 STYK1 STYX STYXL1 STYXL2 SUB1 SUCLA2 SUCLG1 SUCLG2 SUCO SUDS3 SUFU SUGCT SUGP1 SUGP2 SUGT1 SULF1 SULF2 SULT1C4 SULT2B1 SULT4A1 SULT6B1
SUMF1 SUMF2 SUMO1 SUMO2 SUMO3 SUMO4 SUN1 SUN2 SUN3 SUN5 SUOX SUPT16H SUPT20H SUPT3H SUPT4H1 SUPT5H SUPT6H SUPT7L SUPV3L1 SURF1 SURF2 SURF4 SURF6 SUSD1 SUSD2
SUSD3 SUSD4 SUSD6 SUV39H1 SUV39H2 SUZ12 SV2A SV2B SV2C SVBP SVEP1 SVIL SVIP SVOP SVOPL SWAP70 SWI5 SWSAP1 SWT1 SYAP1 SYBU SYCE1 SYCE1L SYCE2 SYCE3
SYCN SYCP1 SYCP2 SYCP2L SYDE1 SYDE2 SYF2 SYK SYMPK SYN1 SYN2 SYN3 SYNC SYNCRIP SYNDIG1 SYNDIG1L SYNE1 SYNE2 SYNE4 SYNGAP1 SYNGR1 SYNGR2 SYNGR3 SYNGR4 SYNJ1
SYNJ2 SYNJ2BP SYNJ2BP-COX16 SYNM SYNPO SYNPO2 SYNPO2L SYNPR SYNRG SYP SYPL1 SYPL2 SYS1 SYS1-DBNDD2 SYSRN SYT1 SYT10 SYT12 SYT13 SYT14 SYT15 SYT16 SYT17 SYT2 SYT3
SYT4 SYT5 SYT6 SYT7 SYT8 SYT9 SYTL1 SYTL2 SYTL3 SYVN1 SZRD1 SZT2 TAB1 TAB2 TAB3 TAC1 TAC3 TACC1 TACC2 TACC3 TACO1 TACR1 TACR2 TACR3 TADA1
TADA2B TADA3 TAF1 TAF10 TAF11 TAF11L12 TAF12 TAF13 TAF15 TAF1A TAF1B TAF1C TAF1D TAF1L TAF2 TAF3 TAF4 TAF4B TAF5 TAF5L TAF6 TAF6L TAF7 TAF7L TAF8
TAF9 TAF9B TAFA2 TAFA3 TAFA4 TAFA5 TAFAZZIN TAGLN2 TAGLN3 TAL1 TALDO1 TAMALIN TAMM41 TANC1 TANC2 TANGO2 TANGO6 TANK TAOK1 TAOK2 TAOK3 TAP1 TAP2 TAPBP TAPBPL
TAPT1 TARBP1 TARBP2 TARDBP TARS1 TARS2 TARS3 TAS1R1 TAS1R2 TAS1R3 TAS2R1 TAS2R14 TAS2R5 TASOR TASOR2 TASP1 TAT TATDN1 TATDN2 TATDN3 TAX1BP1 TAX1BP3 TBATA TBC1D1 TBC1D10A
TBC1D10B TBC1D10C TBC1D12 TBC1D13 TBC1D14 TBC1D15 TBC1D16 TBC1D17 TBC1D19 TBC1D2 TBC1D20 TBC1D22A TBC1D22B TBC1D23 TBC1D24 TBC1D25 TBC1D26 TBC1D28 TBC1D29P TBC1D2B TBC1D30 TBC1D31 TBC1D32 TBC1D3H TBC1D4
TBC1D5 TBC1D7 TBC1D8 TBC1D8B TBC1D9 TBC1D9B TBCA TBCB TBCC TBCCD1 TBCD TBCE TBCEL TBCK TBK1 TBKBP1 TBL1X TBL1XR1 TBL1Y TBL2 TBL3 TBP TBPL1 TBPL2 TBR1
TBX1 TBX10 TBX15 TBX18 TBX19 TBX2 TBX20 TBX21 TBX3 TBX4 TBX5 TBX6 TBXA2R TBXAS1 TBXT TC2N TCAF1 TCAF2 TCAF2C TCAIM TCEA1 TCEA2 TCEA3 TCEAL3 TCEAL4
TCEAL5 TCEAL7 TCEAL8 TCEAL9 TCEANC TCEANC2 TCERG1 TCERG1L TCF12 TCF15 TCF19 TCF20 TCF25 TCF3 TCF4 TCF7 TCF7L1 TCF7L2 TCFL5 TCHP TCIRG1 TCL1A TCL1B TCN2 TCOF1
TCP1 TCP10L TCP11 TCP11L1 TCP11L2 TCTA TCTN1 TCTN2 TCTN3 TDG TDH TDO2 TDP1 TDP2 TDRD1 TDRD10 TDRD12 TDRD15 TDRD3 TDRD5 TDRD6 TDRD7 TDRD9 TDRKH TDRP
TEAD1 TEAD2 TEAD3 TEAD4 TEC TECPR1 TECPR2 TECR TECTB TEDC1 TEDC2 TEDDM1 TEF TEFM TEKT1 TEKT2 TEKT3 TEKTIP1 TEKTL1 TELO2 TEN1 TENM2 TENM3 TENM4 TENT2
TENT4A TENT4B TENT5A TENT5B TENT5C TENT5D TEP1 TEPSIN TERF1 TERF2 TERF2IP TERT TES TESC TESK1 TESK2 TESMIN TESPA1 TET1 TET2 TET3 TEX10 TEX14 TEX15 TEX19
TEX2 TEX22 TEX26 TEX261 TEX264 TEX28 TEX29 TEX30 TEX38 TEX47 TEX48 TEX51 TEX52 TEX53 TEX54 TEX55 TEX9 TFAM TFAP2A TFAP2B TFAP2E TFAP4 TFB1M TFB2M TFCP2
TFCP2L1 TFDP1 TFDP2 TFE3 TFEB TFEC TFF3 TFG TFIP11 TFPI2 TFPT TFR2 TFRC TG TGDS TGFA TGFB1 TGFB1I1 TGFB2 TGFB3 TGFBI TGFBR1 TGFBR2 TGFBR3 TGFBR3L
TGFBRAP1 TGIF1 TGIF2 TGIF2-RAB5IF TGM1 TGM2 TGM3 TGM5 TGM6 TGOLN2 TGS1 TH THADA THAP1 THAP10 THAP11 THAP12 THAP2 THAP3 THAP4 THAP5 THAP6 THAP7 THAP8 THAP9
THBD THBS1 THBS2 THBS3 THBS4 THEM4 THEM5 THEM6 THEMIS2 THG1L THNSL1 THNSL2 THOC1 THOC2 THOC3 THOC5 THOC6 THOC7 THOP1 THPO THRA THRAP3 THRB THSD1 THSD4
THSD7A THSD7B THSD8 THTPA THUMPD1 THUMPD2 THUMPD3 THY1 THYN1 TIA1 TIAL1 TIAM1 TIAM2 TICAM1 TICAM2 TICRR TIE1 TIFA TIGAR TIGD1 TIGD2 TIGD3 TIGD4 TIGD5 TIGD6
TIGD7 TIGIT TIMCC TIMELESS TIMM10 TIMM10B TIMM13 TIMM17A TIMM17B TIMM21 TIMM22 TIMM23 TIMM23B TIMM29 TIMM44 TIMM50 TIMM8A TIMM8B TIMM9 TIMMDC1 TIMP1 TIMP2 TIMP3 TINAGL1 TINCR
TINF2 TIPARP TIPE1 TIPE2 TIPE3 TIPIN TIPRL TIRAP TJAP1 TJP1 TJP2 TJP3 TK1 TK2 TKFC TKT TKTL1 TKTL2 TLCD1 TLCD2 TLCD3A TLCD3B TLCD4 TLCD4-RWDD3 TLCD5
TLDC2 TLE1 TLE2 TLE3 TLE4 TLE5 TLE6 TLK1 TLK2 TLL1 TLL2 TLN1 TLN2 TLNRD1 TLR1 TLR3 TLR5 TLR6 TLR9 TLX1 TLX2 TLX3 TM2D1 TM2D2 TM2D3
TM4SF1 TM4SF19 TM4SF4 TM6SF1 TM6SF2 TM7SF2 TM7SF3 TM9SF1 TM9SF2 TM9SF3 TM9SF4 TMA16 TMA7 TMBIM1 TMBIM4 TMBIM6 TMC1 TMC2 TMC4 TMC5 TMC6 TMC7 TMC8 TMCC1 TMCC2
TMCC3 TMCO1 TMCO2 TMCO4 TMCO6 TMED1 TMED10 TMED2 TMED3 TMED4 TMED5 TMED6 TMED7 TMED8 TMED9 TMEFF1 TMEFF2 TMEM100 TMEM101 TMEM102 TMEM105 TMEM106A TMEM106B TMEM106C TMEM107
TMEM108 TMEM109 TMEM11 TMEM114 TMEM115 TMEM116 TMEM117 TMEM119 TMEM120A TMEM120B TMEM121 TMEM121B TMEM123 TMEM125 TMEM126A TMEM126B TMEM127 TMEM128 TMEM129 TMEM130 TMEM131 TMEM131L TMEM132A TMEM132B TMEM132C
TMEM132E TMEM134 TMEM135 TMEM138 TMEM139 TMEM141 TMEM143 TMEM144 TMEM145 TMEM147 TMEM14A TMEM14B TMEM14C TMEM150A TMEM150C TMEM151A TMEM151B TMEM154 TMEM158 TMEM160 TMEM161A TMEM161B TMEM163 TMEM164 TMEM165
TMEM167A TMEM167B TMEM168 TMEM169 TMEM17 TMEM170A TMEM170B TMEM174 TMEM175 TMEM176A TMEM176B TMEM177 TMEM178A TMEM178B TMEM179 TMEM179B TMEM18 TMEM181 TMEM182 TMEM183A TMEM184A TMEM184B TMEM184C TMEM185A TMEM185B
TMEM186 TMEM187 TMEM190 TMEM191B TMEM191C TMEM192 TMEM196 TMEM198 TMEM200A TMEM200B TMEM200C TMEM201 TMEM203 TMEM204 TMEM205 TMEM208 TMEM209 TMEM210 TMEM212 TMEM213 TMEM214 TMEM215 TMEM216 TMEM217 TMEM218
TMEM219 TMEM220 TMEM221 TMEM222 TMEM223 TMEM229A TMEM229B TMEM230 TMEM231 TMEM232 TMEM233 TMEM234 TMEM235 TMEM237 TMEM238 TMEM239 TMEM240 TMEM242 TMEM243 TMEM244 TMEM245 TMEM247 TMEM248 TMEM25 TMEM250
TMEM252 TMEM253 TMEM254 TMEM255A TMEM255B TMEM256 TMEM256-PLSCR3 TMEM258 TMEM259 TMEM260 TMEM263 TMEM265 TMEM266 TMEM267 TMEM268 TMEM269 TMEM271 TMEM272 TMEM273 TMEM275 TMEM33 TMEM35B TMEM37 TMEM38A TMEM38B
TMEM39A TMEM39B TMEM40 TMEM41A TMEM41B TMEM42 TMEM43 TMEM44 TMEM45A TMEM45B TMEM47 TMEM50A TMEM50B TMEM51 TMEM52 TMEM52B TMEM53 TMEM54 TMEM59 TMEM59L TMEM60 TMEM62 TMEM63A TMEM63B TMEM63C
TMEM64 TMEM65 TMEM67 TMEM68 TMEM69 TMEM70 TMEM71 TMEM72 TMEM74 TMEM74B TMEM79 TMEM80 TMEM82 TMEM86A TMEM86B TMEM87A TMEM87B TMEM88 TMEM8B TMEM9 TMEM91 TMEM92 TMEM94 TMEM97 TMEM98
TMEM9B TMF1 TMIE TMIGD2 TMIGD3 TMLHE TMOD1 TMOD2 TMOD3 TMOD4 TMPO TMPPE TMPRSS12 TMPRSS15 TMPRSS2 TMPRSS3 TMPRSS4 TMPRSS6 TMSB10 TMSB15A TMSB15B TMSB4X TMT1A TMT1B TMTC1
TMTC2 TMTC3 TMTC4 TMUB1 TMUB2 TMX1 TMX2 TMX3 TMX4 TNC TNF TNFAIP1 TNFAIP2 TNFAIP3 TNFAIP8 TNFRSF10B TNFRSF10C TNFRSF11A TNFRSF11B TNFRSF12A TNFRSF13C TNFRSF14 TNFRSF18 TNFRSF19 TNFRSF1A
TNFRSF1B TNFRSF21 TNFRSF4 TNFRSF6B TNFRSF8 TNFRSF9 TNFSF11 TNFSF12 TNFSF13 TNFSF13B TNFSF14 TNFSF18 TNFSF4 TNFSF8 TNFSF9 TNIK TNIP1 TNIP2 TNK1 TNK2 TNKS TNKS2 TNN TNNC1 TNNC2
TNNI1 TNNI2 TNNI3 TNNI3K TNNT1 TNNT2 TNNT3 TNP1 TNPO1 TNPO2 TNPO3 TNR TNRC18 TNRC6A TNRC6B TNRC6C TNS1 TNS2 TNS3 TNS4 TNXB TOB1 TOB2 TOE1 TOGARAM1
TOGARAM2 TOLLIP TOM1 TOM1L1 TOM1L2 TOMM20 TOMM20L TOMM22 TOMM34 TOMM40 TOMM40L TOMM5 TOMM6 TOMM7 TOMM70 TONSL TOP1 TOP1MT TOP2A TOP2B TOP3A TOP3B TOP6BL TOPBP1 TOPORS
TOR1A TOR1AIP1 TOR1AIP2 TOR1B TOR2A TOR3A TOR4A TOX TOX2 TOX3 TOX4 TP53 TP53AIP1 TP53BP1 TP53BP2 TP53I11 TP53I13 TP53I3 TP53INP1 TP53INP2 TP53RK TP53TG5 TP73 TPBGL TPCN1
TPCN2 TPD52 TPD52L1 TPD52L2 TPGS1 TPGS2 TPH1 TPH2 TPI1 TPK1 TPM1 TPM2 TPM3 TPM4 TPMT TPO TPP1 TPP2 TPPP TPPP3 TPR TPRA1 TPRG1 TPRG1L TPRKB
TPRN TPSB2 TPSG1 TPST1 TPST2 TPT1 TPX2 TRA2A TRA2B TRABD TRABD2A TRABD2B TRAC TRADD TRAF1 TRAF2 TRAF3 TRAF3IP2 TRAF3IP3 TRAF4 TRAF5 TRAF6 TRAF7 TRAFD1 TRAIP
TRAJ23 TRAJ24 TRAJ25 TRAJ26 TRAJ3 TRAJ31 TRAJ32 TRAJ35 TRAJ36 TRAJ40 TRAJ48 TRAJ49 TRAJ50 TRAJ54 TRAJ56 TRAJ57 TRAJ6 TRAJ7 TRAJ9 TRAK1 TRAK2 TRAM1 TRAM1L1 TRAM2 TRANK1
TRAP1 TRAPPC1 TRAPPC10 TRAPPC11 TRAPPC12 TRAPPC13 TRAPPC14 TRAPPC2 TRAPPC2B TRAPPC2L TRAPPC3 TRAPPC3L TRAPPC4 TRAPPC5 TRAPPC6A TRAPPC6B TRAPPC8 TRAPPC9 TRAV1-2 TRAV18 TRAV2 TRAV5 TRAV6 TRAV8-4 TRBC1
TRBC2 TRBJ1-6 TRBV10-1 TRBV12-5 TRBV13 TRBV14 TRBV20-1 TRBV23-1 TRBV27 TRBV28 TRBV3-1 TRBV30 TRBV4-1 TRBV4-2 TRBV5-1 TRBV5-3 TRBV5-6 TRBV5-7 TRBV6-1 TRBV6-4 TRBV6-5 TRBV6-6 TRBV6-7 TRBV6-8 TRBV7-1
TRBV7-2 TRBV7-3 TRBV7-6 TRBV7-7 TRBV9 TRDMT1 TRDV3 TREH TREM1 TREM2 TREML1 TREML2 TRERF1 TREX1 TREX2 TRGJP2 TRGV1 TRGV10 TRGV2 TRGV3 TRGV4 TRGV5 TRGV9 TRHDE TRIAP1
TRIB1 TRIB2 TRIB3 TRIL TRIM11 TRIM13 TRIM14 TRIM16 TRIM16L TRIM17 TRIM2 TRIM21 TRIM23 TRIM24 TRIM25 TRIM26 TRIM27 TRIM28 TRIM29 TRIM3 TRIM32 TRIM33 TRIM35 TRIM36 TRIM37
TRIM38 TRIM39 TRIM4 TRIM40 TRIM41 TRIM43B TRIM44 TRIM45 TRIM46 TRIM47 TRIM5 TRIM50 TRIM52 TRIM54 TRIM55 TRIM56 TRIM58 TRIM59 TRIM6 TRIM6-TRIM34 TRIM60 TRIM61 TRIM62 TRIM63 TRIM65
TRIM66 TRIM67 TRIM68 TRIM69 TRIM7 TRIM71 TRIM72 TRIM8 TRIM9 TRIML1 TRIML2 TRIO TRIOBP TRIP10 TRIP11 TRIP12 TRIP13 TRIP4 TRIP6 TRIQK TRIR TRIT1 TRMO TRMT1 TRMT10A
TRMT10B TRMT10C TRMT11 TRMT112 TRMT13 TRMT1L TRMT2A TRMT2B TRMT44 TRMT5 TRMT6 TRMT61A TRMT61B TRMT9B TRMU TRNAU1AP TRNP1 TRNT1 TRO TROAP TRPA1 TRPC1 TRPC3 TRPC4 TRPC4AP
TRPC5 TRPC7 TRPM1 TRPM2 TRPM3 TRPM4 TRPM7 TRPM8 TRPS1 TRPT1 TRPV1 TRPV2 TRPV3 TRPV4 TRPV6 TRRAP TRUB1 TRUB2 TSACC TSBP1 TSC1 TSC2 TSC22D1 TSC22D2 TSC22D3
TSC22D4 TSEN15 TSEN2 TSEN34 TSEN54 TSFM TSG101 TSGA10 TSHR TSHZ1 TSHZ2 TSHZ3 TSKS TSKU TSLIG1 TSLIG2 TSLIG3A TSLIG3B TSLIG3C TSLP TSN TSNARE1 TSNAX TSNAX-DISC1 TSNAXIP1
TSPAN1 TSPAN10 TSPAN11 TSPAN12 TSPAN13 TSPAN14 TSPAN15 TSPAN17 TSPAN18 TSPAN19 TSPAN2 TSPAN3 TSPAN31 TSPAN32 TSPAN33 TSPAN4 TSPAN5 TSPAN7 TSPAN8 TSPAN9 TSPO TSPOAP1 TSPY2 TSPYL1 TSPYL2
TSPYL4 TSPYL5 TSR1 TSR2 TSR3 TSSC4 TSSK2 TSSK3 TSSK6 TST TSTD1 TSTD2 TSTD3P TTBK1 TTBK2 TTC1 TTC12 TTC13 TTC14 TTC16 TTC17 TTC19 TTC21A TTC21B TTC22
TTC23 TTC23L TTC24 TTC27 TTC28 TTC29 TTC3 TTC31 TTC32 TTC33 TTC34 TTC38 TTC39A TTC39B TTC39C TTC4 TTC5 TTC6 TTC7A TTC7B TTC8 TTC9 TTC9B TTC9C TTF1
TTF2 TTI1 TTI2 TTK TTL TTLL1 TTLL10 TTLL11 TTLL12 TTLL13 TTLL3 TTLL4 TTLL5 TTLL6 TTLL7 TTLL9 TTN TTPA TTPAL TTYH1 TTYH2 TTYH3 TUB TUBA1A TUBA1B
TUBA1C TUBA4A TUBA4B TUBA8 TUBB TUBB2A TUBB2B TUBB3 TUBB4A TUBB4B TUBB6 TUBB8 TUBD1 TUBE1 TUBG1 TUBG2 TUBGCP2 TUBGCP3 TUBGCP4 TUBGCP5 TUBGCP6 TUFM TUFT1 TULP1 TULP2
TULP3 TULP4 TUNAR TUSC1 TUSC2 TUSC3 TUT1 TUT4 TUT7 TVP23A TVP23B TVP23C TWF1 TWF2 TWIST1 TWIST2 TWNK TWSG1 TXLNA TXLNB TXLNG TXN TXN2 TXNDC11 TXNDC12
TXNDC15 TXNDC16 TXNDC17 TXNDC5 TXNDC9 TXNIP TXNL1 TXNL4A TXNL4B TXNRD1 TXNRD2 TXNRD3 TYK2 TYMP TYMS TYRO3 TYROBP TYRP1 TYSND1 TYW1 TYW1B TYW2 TYW3 TYW5 TZMP1
U2AF1 U2AF1L4 U2AF2 U2SURP UACA UAP1 UAP1L1 UBA1 UBA2 UBA3 UBA5 UBA52 UBA6 UBA7 UBAC1 UBAC2 UBALD1 UBALD2 UBAP1 UBAP1L UBAP2 UBAP2L UBASH3B UBB UBC
UBE2A UBE2B UBE2C UBE2D1 UBE2D2 UBE2D3 UBE2D4 UBE2E1 UBE2E2 UBE2E3 UBE2F UBE2F-SCLY UBE2G1 UBE2G2 UBE2H UBE2I UBE2J1 UBE2J2 UBE2K UBE2L3 UBE2L5 UBE2L6 UBE2M UBE2N UBE2O
UBE2Q1 UBE2Q2 UBE2Q2P16 UBE2R2 UBE2S UBE2T UBE2U UBE2V1 UBE2V2 UBE2W UBE2Z UBE3A UBE3B UBE3C UBE3D UBE4A UBE4B UBFD1 UBIAD1 UBL3 UBL4A UBL5 UBL7 UBLCP1 UBN1
UBN2 UBOX5 UBP1 UBQLN1 UBQLN2 UBQLN3 UBQLN4 UBR1 UBR2 UBR3 UBR4 UBR5 UBR7 UBTD1 UBTD2 UBTF UBXN1 UBXN10 UBXN11 UBXN2A UBXN2B UBXN4 UBXN6 UBXN7 UBXN8
UCHL1 UCHL3 UCHL5 UCK1 UCK2 UCKL1 UCN2 UCN3 UCP1 UCP2 UEVLD UFC1 UFD1 UFL1 UFM1 UFSP1 UFSP2 UGCG UGDH UGGT1 UGGT2 UGP2 UGT1A1 UGT1A10 UGT1A4
UGT1A8 UGT3A2 UGT8 UHMK1 UHRF1 UHRF2 UIMC1 ULBP1 ULBP2 ULBP3 ULK1 ULK2 ULK3 ULK4 UMAD1 UMOD UMODL1 UMPS UNC119 UNC119B UNC13A UNC13B UNC13D UNC45A UNC45B
UNC50 UNC5A UNC5B UNC5C UNC5D UNC79 UNC80 UNC93B1 UNCX UNG UNK UNKL UPB1 UPF1 UPF2 UPF3A UPF3B UPK1A UPK1B UPK2 UPK3B UPK3BL1 UPP1 UPP2 UPRT
UQCC1 UQCC2 UQCC3 UQCC4 UQCC5 UQCC6 UQCR10 UQCR11 UQCRB UQCRC1 UQCRC2 UQCRH UQCRQ URB1 URB2 URGCP URGCP-MRPS24 URI1 URM1 UROD UROS USB1 USE1 USF1 USF2
USF3 USH1C USH1G USHBP1 USO1 USP1 USP10 USP11 USP12 USP13 USP14 USP15 USP16 USP18 USP19 USP2 USP20 USP21 USP22 USP24 USP25 USP27X USP28 USP3 USP30
USP31 USP32 USP33 USP34 USP35 USP36 USP37 USP38 USP39 USP4 USP40 USP41P USP42 USP43 USP44 USP45 USP46 USP47 USP48 USP49 USP5 USP51 USP53 USP54 USP6NL
USP7 USP8 USP9X USPL1 UST UTP11 UTP14A UTP14C UTP15 UTP18 UTP20 UTP23 UTP25 UTP3 UTP4 UTP6 UTRN UTS2 UTS2B UTS2R UTY UVRAG UVSSA UXS1 UXT
VAC14 VAMP1 VAMP2 VAMP3 VAMP4 VAMP5 VAMP7 VAMP8 VANGL1 VANGL2 VAPA VAPB VARS1 VARS2 VASH1 VASH2 VASN VASP VAT1 VAV1 VAV2 VAV3 VAX1 VAX2 VBP1
VCAN VCF1 VCF2 VCL VCP VCPIP1 VCPKMT VDAC1 VDAC2 VDAC3 VDR VEGFA VEGFB VEGFC VEPH1 VEZF1 VEZT VGF VGLL3 VGLL4 VHL VILL VIM VIP VIPAS39
VIPR1 VIPR2 VIRMA VKORC1 VKORC1L1 VLDLR VMA12 VMA21 VMA22 VMAC VMP1 VOPP1 VPS11 VPS13A VPS13B VPS13C VPS13D VPS16 VPS18 VPS25 VPS26A VPS26B VPS26C VPS28 VPS29
VPS33A VPS33B VPS35 VPS35L VPS36 VPS37A VPS37B VPS37C VPS37D VPS39 VPS41 VPS45 VPS4A VPS4B VPS50 VPS51 VPS52 VPS53 VPS54 VPS72 VPS8 VPS9D1 VRK1 VRK2 VRK3
VRTN VSIG1 VSIG10 VSIG10L VSIG8 VSIR VSNL1 VSTM2A VSTM2L VSTM4 VSTM5 VSX1 VTA1 VTCN1 VTI1A VTI1B VTN VWA1 VWA2 VWA3B VWA5B1 VWA5B2 VWA7 VWA8 VWC2L
VWCE VWDE VWF VXN WAC WAPL WARS1 WARS2 WAS WASF1 WASF2 WASF3 WASHC2A WASHC2C WASHC3 WASHC4 WASHC5 WASL WBP1 WBP11 WBP1L WBP2 WBP2NL WBP4 WDCP
WDFY1 WDFY2 WDFY3 WDFY4 WDHD1 WDPCP WDR1 WDR11 WDR12 WDR13 WDR17 WDR18 WDR19 WDR20 WDR24 WDR25 WDR26 WDR27 WDR3 WDR31 WDR33 WDR35 WDR36 WDR37 WDR38
WDR4 WDR41 WDR43 WDR44 WDR45 WDR45B WDR46 WDR47 WDR48 WDR49 WDR5 WDR53 WDR54 WDR55 WDR59 WDR5B WDR6 WDR62 WDR7 WDR70 WDR72 WDR73 WDR74 WDR75 WDR76
WDR77 WDR81 WDR82 WDR83 WDR83OS WDR86 WDR87 WDR89 WDR90 WDR91 WDR93 WDR97 WDSUB1 WDTC1 WEE1 WFDC1 WFDC12 WFDC13 WFDC2 WFDC3 WFDC5 WFIKKN1 WFIKKN2 WFS1 WHAMM
WHR1 WHRN WIF1 WIPF1 WIPF2 WIPF3 WIPI1 WIPI2 WIZ WLS WNK1 WNK2 WNK3 WNK4 WNT1 WNT10A WNT10B WNT11 WNT16 WNT2 WNT2B WNT3 WNT4 WNT5A WNT5B
WNT6 WNT7A WNT7B WNT8A WNT9A WNT9B WRAP53 WRAP73 WRN WRNIP1 WSB1 WSB2 WSCD1 WSCD2 WT1 WTAP WTIP WWC1 WWC2 WWC3 WWOX WWP1 WWP2 WWTR1 XAB2
XAF1 XAGE3 XBP1 XCR1 XDH XG XIAP XIRP2 XKR4 XKR5 XKR6 XKR7 XKR8 XKR9 XKRX XPA XPC XPNPEP1 XPNPEP2 XPNPEP3 XPO1 XPO4 XPO5 XPO6 XPO7
XPOT XPR1 XRCC1 XRCC2 XRCC3 XRCC4 XRCC5 XRCC6 XRN1 XRN2 XRRA1 XTBD1 XXYLT1 XYLB XYLT1 XYLT2 YAE1 YAF2 YAP1 YARS1 YARS2 YBEY YBX1 YBX2 YBX3
YDJC YEATS2 YEATS4 YES1 YIF1A YIF1B YIPF1 YIPF2 YIPF3 YIPF4 YIPF5 YIPF6 YIPF7 YJEFN3 YJU2 YJU2B YKT6 YLPM1 YME1L1 YOD1 YPEL1 YPEL2 YPEL3 YPEL4 YPEL5
YRDC YTHDC1 YTHDC2 YTHDF1 YTHDF2 YTHDF3 YWHAB YWHAE YWHAG YWHAH YWHAQ YWHAZ YY1 YY1AP1 ZACN ZAP70 ZAR1 ZAR1L ZBBX ZBED1 ZBED11 ZBED3 ZBED4 ZBED5 ZBED6
ZBED8 ZBED8L ZBTB1 ZBTB10 ZBTB11 ZBTB12 ZBTB14 ZBTB16 ZBTB17 ZBTB18 ZBTB2 ZBTB20 ZBTB21 ZBTB22 ZBTB24 ZBTB25 ZBTB26 ZBTB3 ZBTB32 ZBTB33 ZBTB34 ZBTB35 ZBTB37 ZBTB38 ZBTB39
ZBTB4 ZBTB40 ZBTB41 ZBTB42 ZBTB43 ZBTB44 ZBTB45 ZBTB46 ZBTB47 ZBTB48 ZBTB49 ZBTB5 ZBTB6 ZBTB7A ZBTB7B ZBTB7C ZBTB8A ZBTB8B ZBTB9 ZC2HC1A ZC2HC1C ZC3H10 ZC3H11A ZC3H11D ZC3H12A
ZC3H12C ZC3H12D ZC3H13 ZC3H14 ZC3H15 ZC3H18 ZC3H3 ZC3H4 ZC3H6 ZC3H7A ZC3H7B ZC3H8 ZC3HAV1 ZC3HAV1L ZC3HC1 ZC4H2 ZCCHC10 ZCCHC12 ZCCHC14 ZCCHC17 ZCCHC18 ZCCHC2 ZCCHC24 ZCCHC4 ZCCHC7
ZCCHC8 ZCCHC9 ZCRB1 ZCWPW1 ZCWPW2 ZDBF2 ZDHHC1 ZDHHC11 ZDHHC12 ZDHHC13 ZDHHC14 ZDHHC15 ZDHHC16 ZDHHC17 ZDHHC18 ZDHHC19 ZDHHC2 ZDHHC20 ZDHHC21 ZDHHC22 ZDHHC23 ZDHHC24 ZDHHC3 ZDHHC4 ZDHHC5
ZDHHC6 ZDHHC7 ZDHHC8 ZDHHC9 ZEB1 ZEB2 ZER1 ZFAND1 ZFAND2A ZFAND2B ZFAND3 ZFAND4 ZFAND5 ZFAND6 ZFAT ZFC3H1 ZFHX2 ZFHX3 ZFHX4 ZFP1 ZFP14 ZFP2 ZFP28 ZFP3 ZFP30
ZFP36 ZFP36L1 ZFP36L2 ZFP37 ZFP41 ZFP42 ZFP62 ZFP64 ZFP69 ZFP69B ZFP82 ZFP90 ZFP91 ZFP91-CNTF ZFP92 ZFPL1 ZFPM1 ZFPM2 ZFR ZFR2 ZFTA ZFTRAF1 ZFX ZFY ZFYVE1
ZFYVE16 ZFYVE19 ZFYVE21 ZFYVE26 ZFYVE27 ZFYVE28 ZFYVE9 ZG16 ZGPAT ZGRF1 ZHX1 ZHX1-C8orf76 ZHX2 ZHX3 ZIC1 ZIC2 ZIC3 ZIC4 ZIC5 ZIK1 ZIM2 ZKSCAN1 ZKSCAN2 ZKSCAN3 ZKSCAN4
ZKSCAN5 ZKSCAN7 ZKSCAN8 ZMAT1 ZMAT2 ZMAT3 ZMAT4 ZMAT5 ZMIZ1 ZMIZ2 ZMPSTE24 ZMYM1 ZMYM2 ZMYM3 ZMYM4 ZMYM5 ZMYM6 ZMYND10 ZMYND11 ZMYND12 ZMYND15 ZMYND19 ZMYND8 ZNF10 ZNF100
ZNF101 ZNF106 ZNF107 ZNF112 ZNF114 ZNF117 ZNF12 ZNF121 ZNF132 ZNF133 ZNF134 ZNF135 ZNF136 ZNF138 ZNF14 ZNF140 ZNF141 ZNF142 ZNF143 ZNF146 ZNF148 ZNF155 ZNF16 ZNF160 ZNF165
ZNF169 ZNF17 ZNF174 ZNF175 ZNF177 ZNF18 ZNF180 ZNF181 ZNF182 ZNF184 ZNF185 ZNF189 ZNF19 ZNF195 ZNF197 ZNF2 ZNF20 ZNF200 ZNF202 ZNF205 ZNF207 ZNF211 ZNF212 ZNF213 ZNF214
ZNF215 ZNF217 ZNF219 ZNF221 ZNF222 ZNF223 ZNF224 ZNF225 ZNF226 ZNF227 ZNF229 ZNF23 ZNF230 ZNF232 ZNF233 ZNF234 ZNF235 ZNF236 ZNF239 ZNF24 ZNF248 ZNF25 ZNF250 ZNF251 ZNF253
ZNF254 ZNF256 ZNF26 ZNF260 ZNF263 ZNF264 ZNF266 ZNF267 ZNF268 ZNF273 ZNF274 ZNF275 ZNF276 ZNF277 ZNF28 ZNF280A ZNF280B ZNF280C ZNF280D ZNF281 ZNF282 ZNF283 ZNF284 ZNF285 ZNF286A
ZNF286B ZNF287 ZNF292 ZNF296 ZNF3 ZNF30 ZNF300 ZNF302 ZNF304 ZNF311 ZNF316 ZNF317 ZNF318 ZNF319 ZNF32 ZNF320 ZNF321P ZNF322 ZNF324 ZNF324B ZNF326 ZNF329 ZNF331 ZNF333 ZNF334
ZNF335 ZNF337 ZNF33A ZNF33B ZNF34 ZNF341 ZNF343 ZNF345 ZNF346 ZNF347 ZNF35 ZNF350 ZNF354A ZNF354B ZNF354C ZNF358 ZNF362 ZNF365 ZNF366 ZNF367 ZNF37A ZNF382 ZNF383 ZNF384 ZNF385A
ZNF385B ZNF385C ZNF385D ZNF391 ZNF394 ZNF395 ZNF396 ZNF397 ZNF398 ZNF404 ZNF407 ZNF408 ZNF41 ZNF410 ZNF414 ZNF415 ZNF416 ZNF417 ZNF419 ZNF420 ZNF423 ZNF425 ZNF426 ZNF428 ZNF429
ZNF43 ZNF430 ZNF431 ZNF432 ZNF433 ZNF436 ZNF438 ZNF439 ZNF44 ZNF440 ZNF441 ZNF442 ZNF443 ZNF444 ZNF445 ZNF446 ZNF449 ZNF45 ZNF451 ZNF454 ZNF460 ZNF461 ZNF462 ZNF467 ZNF468
ZNF470 ZNF471 ZNF473 ZNF48 ZNF480 ZNF483 ZNF484 ZNF485 ZNF486 ZNF487 ZNF488 ZNF490 ZNF491 ZNF493 ZNF496 ZNF497 ZNF500 ZNF501 ZNF502 ZNF503 ZNF506 ZNF507 ZNF510 ZNF511 ZNF511-PRAP1
ZNF512 ZNF512B ZNF513 ZNF514 ZNF516 ZNF517 ZNF518A ZNF518B ZNF519 ZNF521 ZNF524 ZNF525 ZNF526 ZNF527 ZNF528 ZNF529 ZNF530 ZNF532 ZNF534 ZNF536 ZNF540 ZNF541 ZNF543 ZNF544 ZNF546
ZNF547 ZNF548 ZNF549 ZNF550 ZNF551 ZNF552 ZNF554 ZNF555 ZNF556 ZNF557 ZNF558 ZNF559 ZNF560 ZNF561 ZNF562 ZNF563 ZNF564 ZNF565 ZNF566 ZNF567 ZNF568 ZNF569 ZNF57 ZNF570 ZNF571
ZNF572 ZNF573 ZNF574 ZNF575 ZNF576 ZNF577 ZNF578 ZNF579 ZNF580 ZNF581 ZNF582 ZNF583 ZNF584 ZNF585A ZNF585B ZNF586 ZNF587 ZNF587B ZNF589 ZNF592 ZNF593 ZNF594 ZNF595 ZNF596 ZNF597
ZNF598 ZNF599 ZNF600 ZNF605 ZNF606 ZNF607 ZNF608 ZNF609 ZNF610 ZNF611 ZNF613 ZNF614 ZNF615 ZNF616 ZNF618 ZNF619 ZNF620 ZNF621 ZNF622 ZNF623 ZNF624 ZNF625 ZNF625-ZNF20 ZNF626 ZNF627
ZNF628 ZNF629 ZNF630 ZNF638 ZNF639 ZNF641 ZNF644 ZNF646 ZNF648 ZNF649 ZNF652 ZNF653 ZNF654 ZNF655 ZNF658 ZNF66 ZNF660 ZNF662 ZNF664 ZNF665 ZNF667 ZNF668 ZNF669 ZNF670 ZNF670-ZNF695
ZNF671 ZNF672 ZNF674 ZNF675 ZNF677 ZNF678 ZNF679 ZNF680 ZNF681 ZNF682 ZNF683 ZNF684 ZNF687 ZNF688 ZNF689 ZNF69 ZNF691 ZNF692 ZNF695 ZNF696 ZNF697 ZNF699 ZNF7 ZNF70 ZNF700
ZNF701 ZNF703 ZNF704 ZNF705A ZNF706 ZNF707 ZNF708 ZNF709 ZNF71 ZNF710 ZNF711 ZNF713 ZNF714 ZNF717 ZNF718 ZNF721 ZNF724 ZNF730 ZNF736 ZNF737 ZNF738 ZNF74 ZNF740 ZNF746 ZNF747
ZNF749 ZNF750 ZNF75A ZNF75D ZNF76 ZNF761 ZNF763 ZNF764 ZNF765 ZNF766 ZNF768 ZNF77 ZNF770 ZNF771 ZNF772 ZNF773 ZNF774 ZNF775 ZNF776 ZNF777 ZNF778 ZNF780A ZNF780B ZNF781 ZNF782
ZNF783 ZNF784 ZNF785 ZNF786 ZNF787 ZNF789 ZNF79 ZNF790 ZNF791 ZNF792 ZNF793 ZNF799 ZNF8 ZNF800 ZNF804A ZNF805 ZNF808 ZNF81 ZNF813 ZNF814 ZNF816 ZNF821 ZNF823 ZNF827 ZNF829
ZNF83 ZNF830 ZNF831 ZNF835 ZNF836 ZNF837 ZNF839 ZNF84 ZNF841 ZNF843 ZNF844 ZNF846 ZNF85 ZNF850 ZNF852 ZNF853 ZNF860 ZNF862 ZNF865 ZNF875 ZNF878 ZNF879 ZNF880 ZNF888 ZNF891
ZNF90 ZNF91 ZNF92 ZNF93 ZNF98 ZNF99 ZNFX1 ZNG1A ZNG1B ZNG1C ZNG1E ZNHIT1 ZNHIT2 ZNHIT3 ZNHIT6 ZNRD2 ZNRF1 ZNRF2 ZNRF3 ZP1 ZP3 ZPBP ZPR1 ZRANB2 ZRANB3
ZRSR2 ZRSR2P1 ZSCAN1 ZSCAN10 ZSCAN12 ZSCAN16 ZSCAN18 ZSCAN2 ZSCAN20 ZSCAN21 ZSCAN22 ZSCAN23 ZSCAN25 ZSCAN26 ZSCAN29 ZSCAN30 ZSCAN31 ZSCAN32 ZSCAN5A ZSCAN9 ZSWIM1 ZSWIM2 ZSWIM3 ZSWIM4 ZSWIM5
ZSWIM6 ZSWIM7 ZSWIM8 ZSWIM9 ZUP1 ZW10 ZWILCH ZWINT ZXDC ZYG11A ZYG11B ZYX ZZEF1 ZZZ3
